Disease: craniofacial dysmorphism, skeletal anomalies, and impaired intellectual development syndrome 1
Species: Mus musculus
Database: Alliance of Genome Resources disease annotations
Description: A craniofacial dysmorphism, skeletal anomalies, and mental retardation syndrome that is characterized by cranial involvement with macrocrania at birth, brachycephaly, anomalies of middle fossa structures including hypoplasia of corpus callosum, enlargement of septum pellucidum, and dilated lateral ventricles, as well as cortical atrophy and hypodensity of the gray matter and that has material basis in homozygous mutation in the TMCO1 gene on chromosome 1q24.
Identifier: DOID:0081124
Synonyms: CFSMR1; CRANIOFACIAL DYSMORPHISM, SKELETAL ANOMALIES, AND IMPAIRED INTELLECTUAL DEVELOPMENT 1
Parent terms: is a autosomal recessive disease; is a craniofacial dysmorphism, skeletal anomalies, and mental retardation syndrome
Evidence codes: IEA electronic annotation

Associated genes (1):
- Tmco1 (transmembrane and coiled-coil domains 1): implicated via orthology, IEA based on TMCO1 (Hsa)
